Gene set: Eye-plasma cell
Species: Homo sapiens
Database: Harmonizome dataset Tabula Sapiens Gene-Cell Associations
Description: plasma cell from eye associated with CL_0000786 (Tabula Sapiens)
Set type: cell type
Association: gene-cell type associations by differential expression of gene across cell types
Measurement: gene expression by RNA-seq

Genes (100):
- DERL3 (derlin 3)
- JSRP1 (junctional sarcoplasmic reticulum protein 1)
- PRPS2 (phosphoribosyl pyrophosphate synthetase 2)
- ENO3 (enolase 3)
- TPM1 (tropomyosin 1)
- PEBP4 (phosphatidylethanolamine binding protein 4)
- HBA2 (hemoglobin subunit alpha 2)
- NRL (neural retina leucine zipper)
- ZG16B (zymogen granule protein 16B)
- HBA1 (hemoglobin subunit alpha 1)
- TXNDC5 (thioredoxin domain containing 5)
- KHK (ketohexokinase)
- TCAP (titin-cap)
- CSTB (cystatin B)
- RAB11FIP3 (RAB11 family interacting protein 3)
- GATM (glycine amidinotransferase)
- SPAG4 (sperm associated antigen 4)
- ROM1 (retinal outer segment membrane protein 1)
- SLC25A4 (solute carrier family 25 member 4)
- MZB1 (marginal zone B and B1 cell specific protein)
- ADGRB2 (adhesion G protein-coupled receptor B2)
- CNFN (cornifelin)
- PGAM2 (phosphoglycerate mutase 2)
- GNMT (glycine N-methyltransferase)
- LAPTM4B (lysosomal protein transmembrane 4 beta)
- PKIA (cAMP-dependent protein kinase inhibitor alpha)
- CRYZ (crystallin zeta)
- ACP5 (acid phosphatase 5, tartrate resistant)
- OBSCN (obscurin, cytoskeletal calmodulin and titin-interacting RhoGEF)
- MLLT11 (MLLT11 transcription factor 7 cofactor)
- CRYAB (crystallin alpha B)
- EMC10 (ER membrane protein complex subunit 10)
- AKR1B1 (aldo-keto reductase family 1 member B)
- NAV1 (neuron navigator 1)
- PFKP (phosphofructokinase, platelet)
- MACROD2 (mono-ADP ribosylhydrolase 2)
- ABCG2 (ATP binding cassette subfamily G member 2 (JR blood group))
- FILIP1 (filamin A interacting protein 1)
- AIPL1 (AIP like 1 HSP90 co-chaperone)
- LPCAT1 (lysophosphatidylcholine acyltransferase 1)
- PKP2 (plakophilin 2)
- S100P (S100 calcium binding protein P)
- LRRK2 (leucine rich repeat kinase 2)
- CRYL1 (crystallin lambda 1)
- PEG10 (paternally expressed 10)
- BHMT2 (betaine--homocysteine S-methyltransferase 2)
- SLC22A31 (solute carrier family 22 member 31)
- RND2 (Rho family GTPase 2)
- WNT5B (Wnt family member 5B)
- JCHAIN (joining chain of multimeric IgA and IgM)
- GCHFR (GTP cyclohydrolase I feedback regulator)
- ITGA8 (integrin subunit alpha 8)
- NEB (nebulin)
- FDX1 (ferredoxin 1)
- C1QB (complement C1q B chain)
- PSAT1 (phosphoserine aminotransferase 1)
- HOPX (HOP homeobox)
- SERPINE2 (serpin family E member 2)
- KCNH2 (potassium voltage-gated channel subfamily H member 2)
- MDH1 (malate dehydrogenase 1)
- S100A1 (S100 calcium binding protein A1)
- SOX12 (SRY-box transcription factor 12)
- GBA3 (glucosylceramidase beta 3 (gene/pseudogene))
- PRICKLE1 (prickle planar cell polarity protein 1)
- FN1 (fibronectin 1)
- PCP4 (Purkinje cell protein 4)
- ESR1 (estrogen receptor 1)
- KRT4 (keratin 4)
- DNAJC6 (DnaJ heat shock protein family (Hsp40) member C6)
- SC5D (sterol-C5-desaturase)
- DENND5B (DENN domain containing 5B)
- MUC1 (mucin 1, cell surface associated)
- TET1 (tet methylcytosine dioxygenase 1)
- RAMP1 (receptor activity modifying protein 1)
- HTN1 (histatin 1)
- DPF3 (double PHD fingers 3)
- NES (nestin)
- MB (myoglobin)
- SCGB2A1 (secretoglobin family 2A member 1)
- PCDH7 (protocadherin 7)
- NCAM1 (neural cell adhesion molecule 1)
- SPINK2 (serine peptidase inhibitor Kazal type 2)
- CCDC80 (coiled-coil domain containing 80)
- NAT14 (N-acetyltransferase 14 (putative))
- TBCEL (tubulin folding cofactor E like)
- TMEM88 (transmembrane protein 88)
- RCVRN (recoverin)
- PDLIM5 (PDZ and LIM domain 5)
- HILPDA (hypoxia inducible lipid droplet associated)
- DNAAF1 (dynein axonemal assembly factor 1)
- S100A2 (S100 calcium binding protein A2)
- BDH2 (3-hydroxybutyrate dehydrogenase 2)
- QPRT (quinolinate phosphoribosyltransferase)
- CAND2 (cullin associated and neddylation dissociated 2 (putative))
- TMEM52 (transmembrane protein 52)
- TRIM55 (tripartite motif containing 55)
- FRMD3 (FERM domain containing 3)
- DNAJC12 (DnaJ heat shock protein family (Hsp40) member C12)
- MFAP3L (microfibril associated protein 3 like)
- TPM2 (tropomyosin 2)
